regulation of neurogenesis
Homo sapiens, Gene Ontology annotations

Any process that modulates the frequency, rate or extent of neurogenesis, the generation of cells in the nervous system.

Identifier: GO:0050767
Parent terms: is a regulation of nervous system development; is a regulation of cell development
Regulates: regulates neurogenesis
Child terms with annotated genes: regulation of gliogenesis (78); negative regulation of neurogenesis (97); positive regulation of neurogenesis (174)
Aspect: biological process
Evidence codes: IBA biological aspect of ancestor; IDA direct assay; IEA electronic annotation; IMP mutant phenotype; ISS sequence or structural similarity; NAS non-traceable author statement; TAS traceable author statement

Genes annotated directly (11):
- CX3CR1 (C-X3-C motif chemokine receptor 1): involved in, TAS (causally upstream of cognition) PMID:24352739
- WNT3 (Wnt family member 3): involved in, IMP PMID:25640183
- LEF1 (lymphoid enhancer binding factor 1): involved in, NAS PMID:23377854
- PRUNE1 (prune exopolyphosphatase 1): involved in, IMP PMID:28334956
- FXR1 (FMR1 autosomal homolog 1): involved in, ISS; IEA
- HES5 (hes family bHLH transcription factor 5): involved in, ISS; IBA
- YTHDF2 (YTH N6-methyladenosine RNA binding protein F2): involved in, IMP PMID:32169943; ISS; IEA
- CTNNB1 (catenin beta 1): involved in, NAS PMID:23377854; TAS (occurs in dopaminergic neuron) PMID:24431302
- CX3CL1 (C-X3-C motif chemokine ligand 1): involved in, TAS (causally upstream of cognition) PMID:24352739
- YAP1 (Yes1 associated transcriptional regulator): acts upstream of or within, IDA PMID:25433207
- HMGB2 (high mobility group box 2): involved in, ISS; IEA

Genes annotated directly: involved in, IEA (10):
- ANXA2 (annexin A2)
- NOS1 (nitric oxide synthase 1)
- SLIT2 (slit guidance ligand 2)
- FEZF1 (FEZ family zinc finger 1)
- FEZF2 (FEZ family zinc finger 2)
- SKI (SKI proto-oncogene)
- HLTF (helicase like transcription factor)
- RLIM (ring finger protein, LIM domain interacting)
- S100A10 (S100 calcium binding protein A10)
- SKIL (SKI like proto-oncogene)

Genes annotated directly: involved in, IBA (13):
HEY1, HES6, HELT, HES2, HES7, ASCL2, HEY2, HEYL, HES3, BHLHE40, BHLHE41, HES1, ASCL1

Genes annotated directly: involved in, ISS (6):
BMAL1 DLL1 DOCK7 IL1B MEST PER2

Complexes and other annotated entities (1):
- beta1-catenin - LEF1 complex: involved in, NAS PMID:23377854

Further genes annotated to more specific terms (242):
NF1, METRN, LIG4, ROBO1, FXR2, BMP2, PAX6, SPEN, TGM2, SYT4, DAAM2, TGFB1, OPRM1, NOTCH1, FMR1, SNW1, ADCY10, POU4F2, PTPRS, VEGFA, ULK2, DICER1, SLC30A1, ZNF488, MCF2,
MIR222, ABCC8, PARP6, SMARCD3, ID2, PITX3, HAP1, MAG, SHOX2, CLCF1, DRD3, TBC1D24, REST, PLXNC1, CAMK2B, HOOK3, MIR142, MAP1B, RUFY3, CAPRIN1, MME, GOLGA4, CDH2, MBD1, WNT2,
NAP1L1, IGDCC4, DAG1, B2M, RGMA, LRP2, LDLR, CUX1, PRKCI, GDI1, CNTF, PTPRD, ROBO2, SEMA5A, ULK1, NPTN, DCC, MAP6, MYRF, ZFYVE27, SMURF1, IDH2, MIR146A, SIRT2, PTN,
PLXND1, NR1D1, TRAK1, BMPR2, SOX10, MIR221, NF2, SLITRK1, TREM2, L1CAM, TSPO, CCL11, PTPRZ1, F2, RNF6, DRD2, EEF2K, CUX2, CXCR4, NTN1, DISC1, SEMA6D, DBN1, VIM, ROBO3,
DHX36, CERS2, SPP1, IL34, RAPGEF2, IL6, FZD3, TNF, MEGF8, SEMA6C, NRP1, TNFRSF1B, CXCL12, STAU2, DCT, KHDC3L, RTN4R, DSCAM, TWF2, RELN, TRIM11, FBXW8, SS18L1, SLIT1, LRP4,
MIR181C, PAFAH1B1, CDKL5, BAIAP2, LHX2, BCL11A, CDKL3, GFAP, LIMK1, EPHA7, PRKCH, MAPRE3, TMEM98, YWHAH, MIR137, EPHB2, ANAPC2, MDK, PLXNB2, ADNP, E2F1, LYN, SOX11, PTEN, ZNF335,
IFNG, RASSF10, CHODL, SEMA7A, SOX8, SERPINE2, GRM5, EFNB3, GPRASP3, EGR2, PPP1CC, ARHGAP4, WDR62, KDM1A, KIT, ISLR2, PLAG1, ARHGEF2, SEMA3G, PRMT5, RAB21, TRAK2, AMIGO1, CDH1, LRP8,
NUMB, CNTFR, BIN1, BDNF, DUSP10, RGS14, IL1RAPL1, TRPC5, ZNF365, NRDC, OBSL1, TRIM32, EPHA4, NEGR1, PLXNB3, MACF1, MYB, NOG, PLXNB1, ATOH1, MIR181B1, SHTN1, MIR125B1, NEURL1, TRPV2,
WNT3A, TTBK1, MT3, NTRK2, CUL7, SEMA4D, DPYSL5, PCM1, MAP2, RTN4, SHANK3, THY1, GPER1, PAK1, LTA, RNF10, APPL2, EFNA5, GORASP1, SORL1, SLC7A5, MAPT, ISLR, FGF13, DIP2B,
QKI, SERPINF1, ANKRD27, TRIM46, MAP3K13, GDPD2, TENM4, WNT7A, JUP, KIAA0319, CAPRIN2, FZD4, CLCN2, SPINT1, PRTG, NUMBL, DYNLT1
